Organism: Homo sapiens
Source: Rat Genome Database disease ontology annotations
Evidence codes: IAGP association of genotype and phenotype

Genes annotated directly (4):
- KCNQ2 (potassium voltage-gated channel subfamily Q member 2): IAGP from ClinVar PMID:28492532
- ATP5MC3 (ATP synthase membrane subunit c locus 3): IAGP from ClinVar; IAGP from OMIM
- KANSL1 (KAT8 regulatory NSL complex subunit 1): IAGP from ClinVar PMID:25741868
- THOC6 (THO complex subunit 6): IAGP from ClinVar PMID:25741868

Genes annotated directly: IAGP from ClinVar (5):
ANKRD11, ARID2, KDM5B, KMT2C, PAFAH1B1

Disease: early-onset dystonia and/or spastic paraplegia
A dystonia characterized by variable onset of dystonia, spasticity, or both that has material basis in heterozygous mutation in the ATP5MC3 gene on chromosome 2q31.1.
Identifier: DOID:0070445
Synonyms: ATP5G3-ASSOCIATED DISORDER; DYTSPG
Parent terms: is a autosomal dominant disease; is a hereditary spastic paraplegia; is a dystonia
